Organism: Mus musculus
Source: UniBind robust binding sites (part 1 of 5)
Method: ChIP-seq peaks with a well-placed motif match, within 1000 bases of a transcription start site; from most of the collection's experiments

Genes with a site, most supported first (13361):
Gstt2, Sumo3, Gata4, Pcca, Gm49091, 9030619P08Rik, Eva1c, Tifa, Mttp, Cycs, 5430402O13Rik, Akt2, Cul4a, Pcid2, ENSMUSG00000109773, Slc38a7, Trak1, Gm37329, Pcmtd1, ENSMUSG00000079671, Gm28287, Hs6st1, Inpp4a, Mir6349, Gm18303,
Mpp4, Gm37121, Tns1, Spp2, Hes6, Gm28086, Macir, Steap3, Acmsd, Rassf5, Pm20d1, ENSMUSG00000101955, Gm37799, Nr5a2, Nek7, Gm28286, Tor1aip2, Sec16b, Pou2f1, Gm26665, Rxrg, Dusp12, Gm26620, Crp, Kmo,
Gm2061, Hsd11b1, Vnn3, Smlr1, Gm29571, Traf3ip2, Gm16364, Slc60a2a, ENSMUSG00000090708, Gm47857, Pbld1, ENSMUSG00000085468, Gm35721, Trappc10, Plpp2, Elane, Uqcc6, Hsp90b1, ENSMUSG00000092686, Cradd, Gm34921, Gm36041, Slc16a7, Gm23664, Inhbc,
Rdh7, Lif, Gm11963, Ddc, Cobl, ENSMUSG00000032985, Mat2b, Phykpl, Sec24a, Vdac1, Leap2, Gm12249, Zfp672, ENSMUSG00000087347, Mir5100, Cenpv, Plscr3, Ggt6, Myo18a, Fam222b, Gm44787, ENSMUSG00000109297, Rasl10b, Arhgap23, Krt23,
Smarcd2, Arsg, Fads6, Mir3968, Myo15b, Cyth1, Gm11752, ENSMUSG00000084983, Pcyt2, Mafg, Gm11773, Metrnl, Gm48076, Gm31508, Gm19056, Gm18622, Atxn7l1, Snx13, Ifrd1, Gm7008, Mir1938, Hectd1, Nin, ENSMUSG00000113143, Dhrs7l,
Ppm1a, D830013O20Rik, Gstz1, Sel1l, Dglucy, Serpina1b, Serpina11, Gm34667, Gm48632, 5033406O09Rik, Mir203, Gdi2, Akr1c14, Gmnn, Gm11365, Nqo2, ENSMUSG00000114828, ENSMUSG00000114732, ENSMUSG00000114866, Gadd45g, ENSMUSG00000113399, Fgfr4, Ubqln1, Fbp1, Gm47585,
Slc35d2, Mrpl36, Tert, Atg10, Acot12, 4833422C13Rik, Tmem171, Tnpo1, Gm15322, Il6st, Mocs2, Itga1, Gm49395, Acox2, Oxsm, Ngly1, Comtd1, A430057M04Rik, Sfmbt1, Ldb3, Ephx2, Dock5, ENSMUSG00000114446, Sucla2, Cpb2,
1700108F19Rik, Tdrd3, ENSMUSG00000115821, Selenop, Lifr, Nadk2, Ugt3a1, Tars1, Zfp706, Gm26766, Ncald, Gm49077, ENSMUSG00000115200, Pvt1, ENSMUSG00000098998, ENSMUSG00000098308, Plec, Slc39a4, Gpt, Tmprss6, Tef, Cyp2d22, Pnpla3, Mir6392, Mirlet7c-2,
ENSMUSG00000093394, Gm49495, Eif4b, Csad, Mir148b, Gspt1, Mir1945, Fgd4, Serpind1, Eif4g1, Map3k13, Kng2, Kng1, C730014E05Rik, St6gal1, Lpp, A230028O05Rik, Cpn2, Acap2, Bdh1, Nrros, Tnk2, Kalrn, Hgd, Nr1i2,
Olig1, 1810053B23Rik, Cldn14, Synj2, Hagh, Fahd1, Mcrip2, Rab11fip3, BC004004, Gm15318, Cyp4f15, F630040K05Rik, Slc22a7, Plin4, Plin5, ENSMUSG00000106418, Spdyaos, Xdh, Haao, Gm30117, Gm7523, Fzd8, Aqp4, Ttr, Gm16090,
Proc, Rbm27, Gm4013, Gm27026, ENSMUSG00000118017, Pstpip2, Gm37216, Mrpl21, Ighmbp2, Lrp5, 1810055G02Rik, Aldh3b1, Pcx, Fads2, C730002L08Rik, A1cf, Hectd2, Exoc6, Cyp2c72-ps, Cyp2c39, Cyp2c70, ENSMUSG00000114796, Lcor, Hoga1, Marveld1,
Pyroxd2, Cpn1, Bloc1s2, Lzts2, Nfkb2, Gm22271, Habp2, Ablim1, Fam107b, Usp6nl, ENSMUSG00000118578, Hacd1, Ehmt1, Entpd8, Inpp5e, Gm13412, Nr6a1, ENSMUSG00000085201, Kynu, Upp2, Cd302, Grb14, Cers6, Nostrin, Abcb11,
Gm13632, ENSMUSG00000082152, Ptpmt1, ENSMUSG00000091037, Caprin1, Hipk3, Gchfr, Sord, Sqor, Crls1, ENSMUSG00000109877, Rpn2, Mroh8, Plcg1, Hnf4aos, Gm14321, Bmp7, ENSMUSG00000087382, Cables2, Slc17a9, Il7, Gm16685, Pag1, Ca3, Gm43834,
Bltp1, Gm20402, Rnf13, Fga, Fgb, Sh3d19, Hdgf, Sema4a, Ube2q1, 4632404H12Rik, Polr3gl, Pdzk1, Cd160, Hsd3b8, Gm9678, Hsd3b5, Ahcyl1, Olfm3, Dpyd, ENSMUSG00000104902, Cnn3, F3, Gm43823, Bcar3, Fabp2,
Pla2g12a, Etnppl, Hadh, Gm42647, Ptgfr, Gm11844, Necab1, Rmdn1, Ttpa, Pnrc1, Zfp292, C9orf72, ENSMUSG00000084828, Gne, 1700055D18Rik, Lexis1, Gm12506, Mir455, Fggy, Gm12731, Tmem61, Faah, Tie1, Gpatch3, Pnrc2,
Hp1bp3, Iffo2, Gm13021, Spen, Slc25a34, Zbtb48, A430005L14Rik, Gm42509, Prkag2, Hadha, Hadhb, 5033403H07Rik, ENSMUSG00000097668, N4bp2, ENSMUSG00000106978, Rbm47, Guf1, ENSMUSG00000107291, Sult1b1, Albfm1, Mir6415, Fam47e, ENSMUSG00000106586, Hsd17b13, Gm32921,
Idua, Slc26a1, Galnt9, Hnf1a, Pxn, ENSMUSG00000086849, Stx2, Ap4m1, Mcm7, Cyp3a59, 2210417A02Rik, Hmgb1, ENSMUSG00000097321, Pdk4, Gm20619, Tmem106b, Gm36503, Calu, Akr1b7, Gm23010, Lrrc61, Rarres2, Rmnd5a, ENSMUSG00000107440, Anxa4,
Uroc1, Gm44101, Gm43912, Gm44079, Slc6a13, Slc6a12, C1rl, Gabarapl1, ENSMUSG00000097675, Smim10l1, Hebp1, Mgst1, Bhlhe41, Leng9, Tmem86b, Sult2a8, Apoc4, Apoc2l, Cyp2a12, Blvrb, Ech1, Hpn, ENSMUSG00000097509, Nudt19, 1600014C10Rik,
ENSMUSG00000108332, Hsd17b14, Csrp3, Gas2, Klf13, Gm44686, Anpep, Zfp710, Gm22177, Tmem135, Gm44995, Gm44996, Picalm, 2310010J17Rik, Slco2b1, P2ry2, Gm45548, Olfml1, Mical2, Anks4b, Aqp8, Spns1, Qprt, ENSMUSG00000108696, Or13s1-ps1,
Ifitm3, Rassf7, Gm45416, Ins2, Fadd, Pex11g, Gm45044, ENSMUSG00000109029, F7, Tfdp1, Gm10060, Dlc1, Slc7a2, Acsl1, Irf2, Gm16675, Vegfc, Aadat, Slc25a42, Mir7068, Gm45823, Gm45427, Gm15889, Ces2a, Ces2c,
Ces2e, ENSMUSG00000110479, Ces2h, Gm45725, Cyb5b, Znrf1, ENSMUSG00000110459, Mlycd, Gm31718, Bkgd, S1pr2, Icam1, Fdx2, Gm49373, Acp5, Gm25346, Esam, Tbcel, D630033O11Rik, Pcsk7, Rnf214, Nrg4, Glce, Mir5133, Gm24526,
Hacd3, Bnip2, Lipc, 4930509E16Rik, Gm47430, Gm27216, Ctsh, ENSMUSG00000111666, ENSMUSG00000100825, Glyctk, Abhd14b, Hyal2, Mst1, Gm10030, Xylb, Nktr, Gask1a, Cdcp1, Steep1, F9, Pdha1, Atp6v1h, Sgk3, Prex2, Gm37409,
Ncoa2, Jph1, Gm42417, Vwa3b, Gm17767, Gtf3c3, Hspd1, Hspe1, Aox1, Acadl, Ube2f, Hdac4, Hdlbp, ENSMUSG00000100457, Actr3, Zbed6, Zc3h11a, Optc, Btg2, ENSMUSG00000099337, ENSMUSG00000097113, Cfhr1, Cfhr2, Prg4, Gm29529,
Glul, Tor1aip1, Rabgap1l, Serpinc1, Fmo1, Atp1b1, Aldh9a1, Nos1ap, Nr1i3, Pex19, Adss2, Coq8a, Psen2, Srp9, Degs1, ENSMUSG00000102234, Mtarc1, Eprs1, ENSMUSG00000097261, Gm37650, Gm32250, Fbxo30, ENSMUSG00000097007, Heca, Aldh8a1,
Rps12, Gm23130, Mfsd4b3-ps, ENSMUSG00000111377, Ranbp2, Mcu, ENSMUSG00000071280, Ddit4, Ccar1, 4930543I11Rik, ENSMUSG00000052426, Ddt, Chchd10, Pttg1ip, Hacl2, Ptbp1, E130317F20Rik, Arid3a, Tmem259, Timm13, Apba3, Cactin, Tle6, Nopchap1, Slc17a8,
Tmcc3, Gm48867, Gm34574, ENSMUSG00000111923, Lgr5, Rassf3, ENSMUSG00000112539, Cdk4, Ddit3, ENSMUSG00000092384, LOC139637967, R3hdm2, Rdh9, Rdh16, Myl6b, Pym1, Rdh5, Nipsnap1, Ogdh, Tbrg4, Gm11992, Sun3, Sertad2, Aftph, Tmem17,
Pus10, Pex13, Cnot6, Slc22a4, Hint1, Slc36a1, Pemt, Akap10, Snord49b, Snord49a, 2410006H16Rik, Eif4a1, Acadvl, Myo1c, Wsb1, Rab11fip4os2, Rffl, Synrg, Lhx1, Med13, Akap1, Ankrd40cl, Acsf2, Kpnb1, Mrpl45,
Rara, ENSMUSG00000064491, Stat5b, Stat5a, Nbr1, Nags, ENSMUSG00000087339, Ubtf, Kansl1, Nol11, Amz2, Fam20a, Slc39a11, Slc16a5, Cbx8, Sectm1b, Tbcd, Dnmt3a, Apob, Klf11, Gm15901, Rpl21-ps3, Fkbp3, Arf6, ENSMUSG00000052673,
Gm6316, 9230116L04Rik, Zfyve1, Acot4, ENSMUSG00000113475, Ptgr2, Acyp1, Gm48873, Ppp4r3a, D130020L05Rik, Btbd7, Serpina1d, Dicer1, Syne3, Ccnk, Setd3, Tecpr2, Cinp, A530016L24Rik, Siva1, Cep170b, ENSMUSG00000110055, Akr1c13, Gm8725, Idi1,
Gm48574, Gm30239, H3c6, Hfe, Slc17a2, Gpld1, Wrnip1, 4930447K03Rik, Gm48707, ENSMUSG00000114800, Gm47352, Pak1ip1, A730081D07Rik, Tmem14c, Gm10790, ENSMUSG00000100071, Nol7, Gm47683, Dtnbp1, Rnf144b, ENSMUSG00000089341, 4833439L19Rik, Nsd1, Macroh2a1, Rpl13-ps2,
Cdc14b, 1810034E14Rik, Zfp759, Zfp457, Fastkd3, Mtrr, Ndufs6, Erap1, Ell2, ENSMUSG00000114125, Adgrv1, Polr3g, Mblac2, Ssbp2, Mtrex, Dhx29, 1700074H08Rik, Atxn7, Sec24c, Chchd1, ENSMUSG00000097577, Tkt, Itih3, Glt8d1, Spcs1,
Nisch, Ercc6, Ccser2, Atg14, Naa30, Rnase10, Rnase4, Ang, Gm49076, Oxa1l, Dhrs4, Gm16573, Rnaseh2b, Gulo, Chrna2, Sorbs3, Gm49417, Rcbtb2, Rb1, Gpalpp1, Nufip1, Akap11, Vwa8, Farp1, C6,
C9, Mtmr12, Gm24833, Ubr5, Gm49312, Azin1, Sybu, Zhx2, Asap1, Ptp4a3, Top1mt, Naprt, Tonsl, Triobp, Gcat, Sun2, Rpl3, ENSMUSG00000105167, Sgsm3, Xpnpep3, St13, Gm17597, Smdt1, Gm49421, Cyp2d9,
ENSMUSG00000099086, Cyp2d40, Selenoo, Tubgcp6, Sbf1, Arsa, Kif21a, Abcd2, Slc38a4, Pfkm, Rnd1, Tfcp2, Fignl2, Tns2, Rarg, ENSMUSG00000052414, Atf7, Zfp385a, Carhsp1, Mrtfb, Bfar, Pphln1-ps1, Etv5, Gm31583, Ccdc50,
Hes1, Gp5, Senp5, Gm26769, Itgb5, Pros1, D16Ertd472e, Gm49228, Sod1, Ifnar2, Runx1, Setd4, Morc3, ENSMUSG00000116927, Map3k4, 4732491K20Rik, Slc22a1, Clcn7, Tekt4, Dusp1, Ergic1, Crebrf, Phf1, Slc37a1, Sik1,
Cyp4f14, Dhx16, Cdc5l, B230354K17Rik, Hsp90ab1, Ttbk1, Tbc1d5, Hdgfl2, Safb2, Safb, Rpl36, Alkbh7, Nudt12, Gm20703, Qpct, Galm, Zfp36l2, Abcg8, Abcg5, ENSMUSG00000117361, Crem, Mtpap, Arhgap12, Taf4b, Dsg2,
Trappc8, Mapre2, Hspa9, Snhg4, Slc23a1, Cxxc5, Ndufa2, Ik, Gnpda1, Fgf1, Rps14, Slc26a2, Ccdc68, ENSMUSG00000117767, Haus1, Atp5f1a, Tcirg1, 2010003K11Rik, Ctsf, Slc25a45, Slc22a30, Eml3, Rom1, Rab3il1, Ddb1,
Tkfc, Vwce, Or5b94, ENSMUSG00000117699, Nmrk1, Tmc1, Fxn, Fas, Ppp1r3c, Cyp2c68, Cyp2c54, Chuk, Scd1, Ndufb8, Sema4g, Oga, Elovl3, Arl3, Sfxn2, Pdcd4, Dclre1a, Nhlrc2, Camk1d, Mir297a-4, Mir466l,
Mir669i, ENSMUSG00000080686, Pdss1, ENSMUSG00000069136, Adamtsl2, Vav2, BC005624, Usp20, St6galnac6, Mapkap1, Dab2ip, Rabgap1, Strbp, Qtman, Tank, ENSMUSG00000109667, Mtx2, Cerkl, Kbtbd4, Ndufs3, Ambra1, Cat, Bbox1, Emc7, Fsip1,
Itpripl1, Bcl2l11, Stk35, Snrpb, Ap5s1, Cbfa2t2, Ahcy, Lbp, Gm23925, Gm826, Zhx3, Pkig, Slpi, Arfgef2, Cyp24a1, Ctsz, Atp5f1e, Adrm1, Zbtb10, Snx16, A930001A20Rik, Gm30667, Slc2a2, Pik3ca, Gm29135,
Commd2, Gm43098, Aadac, Lekr1, ENSMUSG00000103718, Mfsd1, Rps3a1, Gm37933, Arhgef11, ENSMUSG00000093230, Vps72, Mrps21, C920021L13Rik, Otud7b, Hjv, Pias3, Hmgcs2, A630076J17Rik, Gstm2, Ampd2, Sars1, Trmt13, Gm43542, Tlcd4, Arhgap29,
Gm25501, Ap1ar, Gm43653, Adh6-ps1, Adh4, Gm15540, Acadm, Rps20, Gm24016, ENSMUSG00000086103, Ndufaf4, Bach2, Ube2r2, Tdrd7, Kdm4c, ENSMUSG00000085482, Hook1, 9530080O11Rik, Gm12852, Gm24468, C8b, Usp24, Rnf11, Trabd2b, Tmem53,
Armh1, Eri3, Pabpc4, Akirin1, Mycbp, Ago1, Med18, Rsrp1, Syf2, Gm12991, Pink1, ENSMUSG00000098364, Akr7a5, Slc66a1, Klhdc7a, Mir2139, ENSMUSG00000086960, Tmem82, Prdm2, Vps13d, Gm9768, Nadk, Acap3, Pusl1, Steap4,
ENSMUSG00000105068, Nup42, Abcf2, 2900005J15Rik, Gm26608, Ube3c, ENSMUSG00000106229, Slbp, ENSMUSG00000106834, Tmem129, Tacc3, Tada2b, Cfap184, Msx1, Pgcka1, Gm42729, Slain2, ENSMUSG00000052154, Ociad2, Cep135, Ugt2b36, Naaa, Sdad1, Cxcl10, ENSMUSG00000060183,
ENSMUSG00000098711, Mrps18c, Helq, Gm43511, Slc10a6, Hsd17b11, Evi5, Tmem175, Gak, Gm35315, Pole, Pxmp2, Gm43119, 2900026A02Rik, Ficd, Acacb, Fam222a, Triap1, Gatc, Gm10390, Trafd1, Gm42020, Atxn2, Arpc3, Gm43409,
Ccdc62, Tmed2, Gtf2h3, Eif2b1, Sbds, Tyw1, Eif4h, Cldn3, Vgf, Mepce, Gpr146, ENSMUSG00000087248, ENSMUSG00000090981, Bri3, Ptcd1, Cpsf4, Gm15739, Gm15408, Slc25a13, Gm27018, ENSMUSG00000097669, Gm8428, Mdfic, Tspan12, Gm30270,
Ing3, ENSMUSG00000060411, Tmem140, Ndufb2, Gm16272, 2010310C07Rik, Epha1, Repin1, Gm44965, Gsdme, 9130019P16Rik, Wipf3, Znrf2, Fam13a, Gm25260, Fabp1, Immt, Gm44771, Gm44202, Nat8f2, Timcc, 1600020E01Rik, Gm43999, Tpra1, ENSMUSG00000045095,
Thumpd3, Gm43868, Tada3, Arpc4, Emc3, Fancd2, Irak2, Gm45083, Hnrnpf, Gm43863, Ankrd26, Gm44014, ENSMUSG00000107761, ENSMUSG00000056771, Lockd, H2aj, ENSMUSG00000105415, Gm30784, Slco1a1, Zfp444, Slc27a5, Nop53, ENSMUSG00000093249, Meiosin, Ethe1,
Zfp575, Fbxo17, ENSMUSG00000109049, Fxyd1, ENSMUSG00000093153, Lrp3, 2610021A01Rik, Zfp788, Klk1b4, Akt1s1, Tbc1d17, Mir707, Irf3, Fgf21, Gm5331, Trpm1, Pcsk6, Gm20684, Chsy1, Lysmd4, 1700112J16Rik, ENSMUSG00000109021, Polg, ENSMUSG00000108599, Arpin,
Gm44951, ENSMUSG00000109341, Gm44751, Tmem126a, Gm44907, Ccdc90b, Rab30, Ndufc2, Pold3, Mrpl48, Hpx, Rrp8, Ilk, Ppfibp2, Bmal1, Gde1, Thumpd1, ENSMUSG00000053358, Il4ra, Sult1a1, ENSMUSG00000082922, Tmem219, Zfp688, Sec23ip, Gm44672,
Tacc2, Uros, Bccip, 9430038I01Rik, Cfap46, Gatd1, Slc25a22, Mrpl23, ENSMUSG00000110245, F10, Proz, Lamp1, Gm21769, 2610005L07Rik, Thsd1, Dkk4, Kat6a, Gm45411, Gm45817, Asah1, Lrp2bp, Hpgd, Mfap3l, ENSMUSG00000109930, Psd3,
Gipc1, Asf1b, Gm10644, Nfix, ENSMUSG00000087685, Tent4b, Gm45640, Amfr, Gm15890, Psme3ip1, Rspry1, Phaf1, Pskh1, Cog8, Nip7, Hsd17b2, Atp2c2, Clmb, Aprt, Chmp1a, Spata33, Spata2l, Afg3l1, 4732419C18Rik, Gm45866,
Nup133, Gm45890, Abcb10, Fsaf1, Gnpat, Ntpcr, Coa6, Gm10717, ENSMUSG00000097439, Kank2, Swsap1, Zfp653, Gm16845, Gm49318, Zfp872, 1810064F22Rik, Eepd1, Hspa8, Oaf, Hinfp, Bcl9l, Treh, Tmem25, Gm48702, Mpzl2,
Gm5617, Rbm7, Bco2, Il18, Tex12, Sdhd, Timm8b, Dlat, Fdx1, Idh3a, Etfa, Hmg20a, Peak1, ENSMUSG00000111147, Spg21, Rora, Pigb, Pigbos1, Atosa, Gsta4, Ibtk, ENSMUSG00000103715, Plscr1, Plscr2, Stag1,
Inhca, Abhd14a, Rbm15b, Gm9917, Apeh, Dag1, Setd2, Cmtm7, Stt3b, Cyp8b1, Gm47122, Elk1, Il13ra1, Ube2a, C1galt1c1, Gjb1, Ogt, Cstf2, Adgrg2, Rab9, Mybl1, Tram1, Gsta3, ENSMUSG00000102231, Eif5b,
Txndc9, Osgepl1, Stk17b, Satb2, Casp8, Ccnyl1, 2810408I11Rik, Gm16076, ENSMUSG00000099707, Gm29186, ENSMUSG00000100444, Tmbim1, Ctdsp1, Cnppd1, Retreg2, Abcb6, Acsl3, Utp14b, Gpr55, Agxt, Pam, Dsel, Slc45a3, Ppp1r15b, Gm26616,
Gm1627, Ube2t, Gpr25, F13b, Cfhr4, Cfh, Rgs2, Swt1, Trmt1l, Colgalt2, Teddm2, Mir8114, Nme7, Blzf1, Creg1, Uck2, ENSMUSG00000102909, Hsd17b7, 3110045C21Rik, Uap1, Gm37748, Atf6, ENSMUSG00000053925, Gm10522, Cox20,
ENSMUSG00000086350, Parp1, Susd4, C130074G19Rik, Spata17, Gpatch2, Cenpf, Lpgat1, Gm38118, Zc3h12d, Rab32, 4930405J17Rik, Enpp1, Hint3, Rev3l, Traf3ip2os1, Slc16a10, Amd1, Smpdl3a, Ccdc138, Pla2g12b, Nrbf2, Cabcoco1, Ank3, Gucd1,
Ftcd, Wdr18, ENSMUSG00000095615, Stk11, Ndufs7, Slc39a3, Thop1, Pias4, Eef2, Dapk3, Zfr2, Mfsd12, Washc4, Igf1, Amdhd1, Ccdc38, Snrpf, 4933408J17Rik, Gm18391, Ndufa12, Cep83, Cep83os, Gm48882, 2310039L15Rik, Ube2n,
Btg1, ENSMUSG00000112082, Gm34983, Lin7a, Glipr1, Cand1, Gm47837, Rdh1, Rdh16f1, Ptges3, Coq10a, Dnajc14, Ormdl2, Sarnp, Bloc1s1, Tmt1b, Tbc1d10a, Urgcp, Gck, Gm11967, Ccdc201, Fignl1, Actr2, Rab1a, Lgalsl,
Gm12037, B3gnt2, Zrsr1, Xpo1, Ublcp1, Rnf145, Mgat4b, Maml1, Zfp354a, Clk4, Msantd5l, Nhp2, Ube2b, Gm12204, ENSMUSG00000082271, ENSMUSG00000082380, Lyrm7, Sap30l, 2010001A14Rik, Irgm2, Iba57, Mief2, Stx8, Cfap52, Kdm6bos,
Gps2, Bacc1, Arrb2, Psmb6, Ncbp3, Cluh, Sgsm2, Tmem97, Gm17235, Nlk, Cct6b, Zfp830, Ccl9, Dusp14, Mrm1, Dhrs11, 4930502E09Rik, Usp32, Dynll2, Scpep1, Pdk2, Kat7, Gm11520, Zfp652, Zfp652os,
Tbkbp1, Npepps, Gm11592, Cwc25, Grb7, Med24, Wipf2, Jup, Eftud2, Dnaaf19, Map3k14, ENSMUSG00000078635, Nsf, Gm22000, Dcaf7, Cep112, Wipi1, Abca8b, Jpt1, H3f3b, St6galnac2, Snhg20, ENSMUSG00000088529, Mir6516, Tmc6,
Lgals3bp, ENSMUSG00000043993, Hgs, Arl16, ENSMUSG00000053613, Foxk2, Rab40b, Wdcp, Gm48633, Wdr35, Rock2, Pdia6, Gm47705, ENSMUSG00000113616, Sh3yl1, Acp1, Fam110c, Nampt, Arl4a, Arl4aos, Immp2l, Dnajb9, Mir5627, Brms1l, Slc25a21,
Pnn, Vcpkmt, L2hgdh, Dmac2l, Psma3, 4930404H11Rik, L3hypdh, Rdh11, Srsf5, ENSMUSG00000112880, Smoc1, Dpf3, Ylpm1, Mlh3, Zc2hc1c, Serpina6, Serpina1a, Serpina3n, Gskip, Slc25a47, Gm47980, ENSMUSG00000098709, Gm27528, Dync1h1, Gm35558,
Ankrd9, ENSMUSG00000103898, Psma2, Mrpl32, Mplkip, Sugct, Yae1d1, Gm48778, Nkapl, Gm46411, Rreb1, Mcur1, ENSMUSG00000097375, Phf2, ENSMUSG00000086889, Omd, Cenpp, Nol8, Nfil3, Arl10, Zfp346, Rab24, Dok3, ENSMUSG00000113257, Fancc,
Zfp708, Zfp273, Slc12a7, Pdcd6, Scamp1, Gm2534, Srek1, Trappc13, Trim23, Shld3, Ccno, 4833420G17Rik, Flnb, Rarb, Gm48162, Nid2, Mrps16, Ppp3cb, 1810062O18Rik, Zswim8, Ndst2, Adk, Kat6b, Dennd6a, ENSMUSG00000114349,
Hacl1, Btd, Gm49387, Dph3, Oxnad1, A930038B10Rik, Tspan14, Mbl1, Dlgap5, Zfp219, Gm49086, Bcl2l2, Gm20521, Cideb, Micu2, ENSMUSG00000097303, Rcbtb1, Dleu2, Ints6, Kctd9, Cdca2, Ppp3cc, Cog3, Tsc22d1, Dnajc15,
Bora, Mzt1, Klf5, Fbxl3, Rbm26, Ipo5, Dock9, Tmtc4, Wdr70, Ugt3a2, Agxt2, Rai14, 4930556M19Rik, Sub1, Drosha, 6030458C11Rik, Otulin, Ankrd33b, Gm49300, Osr2, Deptor, Ntaq1, Fam91a1, Washc5, Nsmce2,
Ago2, Ly6g2, Zfp707, ENSMUSG00000116120, Scrib, Exosc4, Mroh1, Adck5, Myh9, Eif3d, Nol12, Gm49406, Aco2, Phf5a, Cyp2d10, ENSMUSG00000098722, ENSMUSG00000098901, ENSMUSG00000116219, Gm29019, Pacsin2, Nup50, 5031439G07Rik, Cdpf1, Senp1, ENSMUSG00000097150,
ENSMUSG00000077443, Tmt1a, Slc11a2, Gm5475, Cela1, Copz1, Zfp263, Coro7, Dnaja3, Hmox2, Rogdi, Abat, Mzt2, Pkp2, Yars2, Thap7, Gm49785, ENSMUSG00000116777, Ranbp1, Trmt2a, Txnrd2, Gnb1l, Rtl10, Dnajb11, Tbccd1,
Fetub, Gm41434, 4632428C04Rik, ENSMUSG00000087605, Gm49736, Gm46560, Dynlt2b, Iqcg, Rpl35a, Ccdc14, Pdia5, Slc49a4, Hspbap1, Gm23080, Gm19522, Nectin3, Ift57, Nfkbiz, Senp7, Tomm70a, Cldnd1, ENSMUSG00000102344, Mis18a, Cfap298, ENSMUSG00000116607,
Paxbp1, 4931406G06Rik, Son, Gart, Cryzl1, Vps26c, Bace2, Wtap, Sod2, Fam120b, Zfp983, ENSMUSG00000117070, Gm53023, Atp6v0c, Tedc2, Pgp, Noxo1, Gfer, Ift140, Cramp1, Lmf1, Chtf18, Rpusd1, Haghl, Metrn,
Capn15, Kifc5b, Lemd2, Snrpc, ENSMUSG00000117007, ENSMUSG00000067575, Gm26885, Cd320, Zbtb22, C4b, Cchcr1, Tcf19, Atat1, Abcf1, Gnl1, Prr3, Polr1has, Polr1h, Gnmt, Mocs1, Gm20540, Plin3, Dreh, Gm49880, Gm31235,
Spast, Eif2ak2, Rmdn2, Prepl, Camkmt, Socs5, Ppp1r21, Gm6225, Mpp7, Npc1, Cabyr, ENSMUSG00000117627, Rnf125, Ammecr1l, Egr1, Dcp2, Cd63-ps, Cep120, Hmgxb3, ENSMUSG00000093026, Mir378a, Fech, Afg3l2, Cep192, 4930549G23Rik,
Cndp2, ENSMUSG00000117739, Cdk2ap2, Coro1b, Rela, Sac3d1, Atg2a, Ganab, ENSMUSG00000101264, Dtx4, Gna14, Zng1, Gm9895, Mir101b, Ermp1, Mbl2, Sgms1, Sgms1os1, ENSMUSG00000118168, Rnls, Slc16a12, Pank1, ENSMUSG00000117990, Kif11, Hhex,
Gm38345, Cyp2c37, Ccnj, Loxl4, Entpd7, ENSMUSG00000025194, Cwf19l1, Btrc, ENSMUSG00000114673, Fbxl15, Gsto1, Add3, Gpam, Tcf7l2, Fhip2a, B230217O12Rik, Mir5623, Meig1, A230108P19Rik, Pfkfb3, Mindy3, 4921504E06Rik, Zmynd19, Snora17, Wdr5,
Med27, Tbc1d13, Endog, Phyhd1, Dolpp1, Gpr107, D330023K18Rik, Pomt1, ENSMUSG00000086216, Swi5, Golga2, Slc25a25, Slc2a8, ENSMUSG00000085742, Zbtb6, Zbtb26, Psmb7, Gm13504, Gm13580, Fign, Gm13576, Ola1, Scrn3, Cirsr, Atp5mc3,
Btbd18, Or9m1b, Fnbp4, F2, Prdm11, Alkbh3, Api5, Commd9, Ldlrad3, Cd59a, Depdc7, Them7, Arl14ep, Katnbl1, ENSMUSG00000087106, Chac1, Mapkbp1, Zfp106, Pdia3, Catsper2, Shc4, Eid1, Zfp661, Mrps5, Zc3h8,
Ptpra, Mrps26, 4930473A02Rik, Mcm8, Trmt6, Hao1, Zfp133-ps, Sec23b, Napb, Fam110a, Commd7, Pxmp4, Mmp24os1, Cep250, Ergic3, 6430550D23Rik, Ctnnbl1, Top1, Chd6, Gm45447, Fitm2, ENSMUSG00000053353, Ctsa, Neurl2, Trp53rkb,
Slc9a8, Zbp1, Lsm14b, Ppdpf, Uckl1, Tcea2, Polr3k, Ect2, 1700125G22Rik, Kcnmb3, Bbs7, Tm4sf4, Gm37488, Slc33a1, Gfm1, Rarres1, Tmem131l, Glt28d2, Gm37240, ENSMUSG00000106508, Etv3, Mettl25b, Isg20l2, Gpatch4, Fdps,
Pklr, Slc50a1, Gm55835, S100a13, S100a1, Tdrkh, ENSMUSG00000097515, Gm42463, Prpf3, Gm26594, H2ac18, Gm20634, ENSMUSG00000105610, Rbm8a, 6330549D23Rik, Gm43073, Zfp697, Dclre1b, Ap4b1, Gm43064, Magi3, Mov10, Rap1a, Amy1, Dbt,
Lrrc39, Synpo2, Snora24, ENSMUSG00000104960, Manba, Gtf2b, Sh3glb1, Asph, Ndufaf6, Trp53inp1, ENSMUSG00000086071, Akirin2, Rars2, Orc3, Ndufb6, Aptx, B4galt1, Nfx1, Ubap2, Kif24, Nudt2, Myorg, Dnajb5, Vcp, Atosb,
ENSMUSG00000096974, Gba2, Rgp1, Fam221b, Tmem8b, Zbtb5, Anks6, Tex10, Baat, Abca1, D630039A03Rik, Dnajc25, ENSMUSG00000092345, Hsdl2, Prpf4, Cdc26, Ambp, Atp6v1g1, Tmem268, Plin2, Dennd4c, ENSMUSG00000086385, Gm12793, Czib, Nrdc,
Osbpl9, Cyp4a31, Tesk2, Hpdl, Ptch2, Kdm4a, 2610528J11Rik, Ebna1bp2, Cfap57, Utp11, Cdca8, Airim, Gnl2, AU040320, Ncdn, Zfp362, ENSMUSG00000073753, Rpa2, Nr0b2, Arid1a, Cep85, Stmn1, ENSMUSG00000092812, Pithd1, ENSMUSG00000101493,
ENSMUSG00000082248, Masp2, Cenps, Kif1b, H6pd, ENSMUSG00000082140, Per3, Atad3a, Atad3aos, Mrpl20, Gtpbp10, Abcb4, Tmem243, Gsap, Fam185a, Ccdc146, Agap3, ENSMUSG00000104190, Prkag2os1, 1700096K18Rik, Lmbr1, ENSMUSG00000097561, Slc5a6, Atraid, Ift172,
Gm15615, Spon2, Ctbp1, Maea, Fam53a, ENSMUSG00000097271, Fgfr3, Mxd4, Add1, Mir7036b, Wfs1, Zbtb49, Lyar, Slc2a9, Sepsecs, Klf3, Klhl5, Ociad1, Dcun1d4, Usp46, Snora26, Dancr, Gm43416, Chic2, Uba6,
Ugt2b1, Grsf1, Uso1, Septin11, Gm43173, 5430416N02Rik, ENSMUSG00000098793, Gm42690, Glmn, Rpap2, Mtf2, Fgfrl1, Pitpnb, ENSMUSG00000099219, Gm27680, Acads, ENSMUSG00000086945, Acad10, Brap, Gm42866, Sbno1, ENSMUSG00000099144, Kmt5a, Atp6v0a2, Psph,
Sumf2, Phkg1, Kctd7, Rabgef1, Gtf2ird2, Gm42882, Bud23, Dnajc30, Bcl7b, Baz1b, Cyp3a13, Zfp157, Chlsn, Tmem184a, Ttyh3, Brat1, Spdye4b, Rbak, ENSMUSG00000097287, Aimp2, ENSMUSG00000079109, Atp5mf, Zfp655, Cyp3a57, Cyp3a25,
ENSMUSG00000104895, Rpl21, Pomp, Gm15409, ENSMUSG00000108207, N4bp2l2, Sdhaf3, Gm26774, Samtor, Fezf1, Tnpo3, Klhdc10, Tmem209, Ssmem1, Nup205, Adck2, Zyx, ENSMUSG00000108117, Aoc1, Tra2a, Spmip4, Hibadh, Gm29438, ENSMUSG00000072999, ENSMUSG00000079511,
Ccdc142, Bola3, Atp6v1b1, Nagk, Smyd5, Cct7, Pradc1, Gm45217, Eogt, Gm44065, Mitf, Rpl36-ps12, Sumf1, Tamm41, Washc2, 9530062K07Rik, Dcp1b, Rad52, ENSMUSG00000097831, Gm44124, Iffo1, ENSMUSG00000030337, Plekhg6, Ndufa9, Gm26160,
Borcs5, Plbd1, Slco1a7, Gm44086, Mansc4, Ccdc91, ENSMUSG00000072660, Dennd5b, Tfpt, Prpf31, Leng1, Gm15929, Tmem238, Epn1, Zfp787, Gm45841, Zfp128, Zscan22, Rps5, Kat6b-ps2, Inafm1, Ppp5c, Ccdc61, Opa3, Zfp428,
Xrcc1, Dmac2, Cyp2a22, Gm44641, Numbl, ENSMUSG00000084974, Sertad3, Ggn, Zfp420, Syne4, Prodh2, Tmem147, Tmem147os, Ffar2, Kctd15, Gpatch1, AI987944, Gm17102, Zfp141, Aspdh, Rpl13a, ENSMUSG00000076036, Bax, Lmtk3, Mphosph10,
Mcee, Tars3, Selenos, Gm45081, Lrrc28, Pgpep1l, Arrdc4, Gm44946, Abhd2, ENSMUSG00000108387, Fanci, Blm, Efl1, Saxo2, Zfand6, 2610206C17Rik, Hikeshi, Myo7a, Acer3, Rps3, Snord15a, Gm18959, ENSMUSG00000082210, Stim1, Rrm1,
Trim21, ENSMUSG00000030664, Sox6, Arl6ip1, Acsm5, Slc68a2, Cdr2, Gm17136, Nupr1, Tbx6, Gm57854, Sez6l2, Asphd1, Itgal, Zfp768, Zfp696, Inpp5f, Wdr11, Ate1, Oat, Fam53b, Spef1l, Rnh1, Taldo1, Xab2,
Pet100, 4833411C07Rik, ENSMUSG00000109291, 3930402G23Rik, Rasa3, Agpat5, Gins4, Nsd3, Zfp703, Got1l1, Rnf122, Tlr3, Gm45542, ENSMUSG00000084954, Ufsp2, Cfap96, Ing2, ENSMUSG00000074357, Clcn3, ENSMUSG00000045746, Tmem192, Gm45242, Ints10, Isyna1, Pde4c,
Mast3, Mvb12a, Zfp961, ENSMUSG00000110429, Nr3c2, Usp38, Il15, Scoc, Ndufb7, Ddx39a, Prkaca, Rad23a, Calr, Siah1a, ENSMUSG00000074178, Nudt21, Ogfod1, Nlrc5, ENSMUSG00000097194, Cnot1, 4930513N10Rik, Pdp2, ENSMUSG00000089748, Ces2g, Ces3b,
Edc4, Lcat, Smpd3, Vps4a, Gm16208, Psmd7, Ap1g1, Gm45733, Zcchc14, Spg7, Tcf25, Sipa1l2, Pard3, Gm10720, Alkbh8, Birc3, Ppan, Yipf2, Timm29, Rgl3, Vps26b, Ncapd3, ENSMUSG00000111771, Rpusd4, Sir2l1,
Tmem218, Rnf26, Gm26737, Gm49380, Mir7085, Cenatac, BC049987, Apoc3, Ttc12, Pts, Gm47077, Dixdc1, Rdx, Ube2q2, Snupn, Nptn, Bbs4, Anp32a, ENSMUSG00000094201, 2300009A05Rik, Gm16759, Rbpms2, Rps27l, Lactb, Tmod3,
Gm23609, Tent5a, Ube3d, Tfdp2, Rnf7, ENSMUSG00000102097, Topbp1, Rbm5, Mon1a, Traip, 1700102P08Rik, Qrich1, Slc25a20, Prkar2a, Ip6k2, Gm36251, Dync1li1, Acvr2b, Gorasp1, Ttc21a, Gm39460, Sec22c, Higd1a, ENSMUSG00000111079, Pomgnt2,
ENSMUSG00000111873, Fyco1, Tbc1d25, Med14, Gm14634, 5730405O15Rik, Kdm6a, Wdr44, Mcts1, Zfx, Zmym3, Taf1, Hdac8, Cldn34c1, 4930513O06Rik, Serpina7, Hsd17b10, Zrsr2, Rb1cc1, ENSMUSG00000090031, Vcpip1, Gm39590, Sulf1, Mcm3, Gm20587,
Ogfrl1, Gm37591, Plekhb2, Lman2l, Ankrd39, Actr1b, Wdr75, Asnsd1, Gm28551, Asdurf, Idh1, Bard1, Igfbp2, Pnkd, Cyp27a1, Mir375, Gm28294, Cul3, Rhbdd1, Agfg1, ENSMUSG00000093782, Ugt1a6b, Scly, Ift54, Dusp28,
Mab21l4, Fam174a, Gin1, Rnf152, Vps4b, Clasp1, Srgap2, Fam72a, Slc41a1, Nuak2, F730311O21Rik, Snrpe, Atp2b4, ENSMUSG00000096712, Elf3, Cfhr3, Rnf2, Gm9530, Gm38038, Angptl1, Gm28693, ENSMUSG00000049881, Rasal2, Brinp2, Suco,
Dnm3, ENSMUSG00000066752, Fmo4, Slc19a2, Mpzl1, ENSMUSG00000095752, Fcgr2b, Usp21, Dedd, Dusp23, Gm37106, ENSMUSG00000102432, Desi2, Gm31728, Lbr, Dusp10, 1700056E22Rik, Smyd2, ENSMUSG00000103114, Slc30a1, 1700034H15Rik, Rcor3, A330023F24Rik, Cd46, Cr1l,
ENSMUSG00000112146, Abracl, Nhsl1, Mtfr2, Slc18b1, Hey2, Ccdc162, Pdss2, ENSMUSG00000111368, Prep, Anapc16, Ascc1, Pcbd1, Pald1, Lrrc20, Tysnd1, Ctnna3, Reep3, Egr2, Ado, ENSMUSG00000112793, Rhobtb1, Ipmk, Lrrc75b, Susd2,
Zfp280b, Dip2a, Gm10787, Slc19a1, Slx9, Cfap410, Agpat3, Gm47992, Bsg, Gm25794, Kiss1r, R3hdm4, Gpx4, Cirbp, Mbd3, Tcf3, Klf16, Btbd2, Tmprss9, Gadd45b, Gm16104, Nfyb, Aldh1l2, Polr3b, ENSMUSG00000097309,
Ttc41, Nup37, Parpbp, Nr1h4, Bltp3b, Slc25a3, Nedd1, Gm48761, Phlda1, Gm30262, Atxn7l3b, ENSMUSG00000097185, Cnot2, Gm31593, Dyrk2, Llph, Gm48435, Tbk1, Gm17201, Rnf41, Rab5b, Dgka, Thoc5, Xbp1, Hus1,
C1d, Cep68, ENSMUSG00000077621, Sanbr, Pnpt1, Mtif2, Eml6, Asb3, Erlec1, Stk10, Nudcd2, Hmmr, Pwwp2a, Ttc1, Mgat1, Uqcrq, Rad50, Irf1, Carinh, ENSMUSG00000082180, Igtp, 2810021J22Rik, Guk1, 2310033P09Rik, ENSMUSG00000072898

Transcription factor: Nr1d1 (nuclear receptor subfamily 1, group D, member 1)
